Organism: Homo sapiens
Source: CellMarker 2.0
Tissue: Peripheral blood
Condition: normal

Marker genes (1):
- MKI67 (marker of proliferation Ki-67): experiment (PMID 35095917)

Cell type: Cycling cell, Peripheral blood
Papers: The Transient IFN Response and the Delay of Adaptive Immunity Feature the Severity of COVID-22. Frontiers in immunology 2022 (PMID 35095917)
